Set: FGFR3b ligand binding and activation
Species: Homo sapiens
Database: Harmonizome dataset Reactome Pathways 2024
Link: https://reactome.org/PathwayBrowser/#/R-HSA-190371
Set type: pathway
Association: protein-pathway associations from curated pathways
Measurement: association by literature curation

Genes (7):
- FGF1 (fibroblast growth factor 1)
- FGF17 (fibroblast growth factor 17)
- FGF18 (fibroblast growth factor 18)
- FGF20 (fibroblast growth factor 20)
- FGF8 (fibroblast growth factor 8)
- FGF9 (fibroblast growth factor 9)
- FGFR3 (fibroblast growth factor receptor 3)
